Organism: Homo sapiens
Source: MSigDB 2026.2.Hs, GO biological process

Members (38):
AAR2, CD2BP2, CENATAC, DDX20, DDX23, EFTUD2, LSM2, LSM3, LSM4, LSM5, LSM6, LSM7, LSM8, PRP4K, PRPF19, PRPF3, PRPF31, PRPF4, PRPF6, PRPF8, SART1, SART3, SNRNP200, SNRNP40, SNRPB,
SNRPD1, SNRPD2, SNRPD3, SNRPE, SNRPF, SNRPG, SNU13, SRSF10, SRSF12, TSSC4, TXNL4B, USP39, USP4

Gene list: GOBP_SPLICEOSOMAL_TRI_SNRNP_COMPLEX_ASSEMBLY
spliceosomal tri-snRNP complex assembly
Exact source: GO:0000244
